Kinase: AKT3 (AKT serine/threonine kinase 3)
Species: Homo sapiens
Database: KEA3, STRING.bind library
Content: physical partners from STRING

Interacting proteins (35):
- A1BG-AS1 (A1BG antisense RNA 1)
- AGO2 (argonaute RISC catalytic component 2)
- AKT1 (AKT serine/threonine kinase 1)
- AKT2 (AKT serine/threonine kinase 2)
- APPL1 (adaptor protein, phosphotyrosine interacting with PH domain and leucine zipper 1)
- BIRC6 (baculoviral IAP repeat containing 6)
- CASK (calcium/calmodulin dependent serine protein kinase)
- DLG5 (discs large MAGUK scaffold protein 5)
- GRID2IP (Grid2 interacting protein)
- HSP90AA1 (heat shock protein 90 alpha family class A member 1)
- HSP90AB1 (heat shock protein 90 alpha family class B member 1)
- IGDCC3 (immunoglobulin superfamily DCC subclass member 3)
- LNX1 (ligand of numb-protein X 1)
- MAGI3 (membrane associated guanylate kinase, WW and PDZ domain containing 3)
- NCOR1 (nuclear receptor corepressor 1)
- PATJ (PATJ crumbs cell polarity complex component)
- PDPK1 (3-phosphoinositide dependent protein kinase 1)
- PDZD2 (PDZ domain containing 2)
- PHLPP1 (PH domain and leucine rich repeat protein phosphatase 1)
- PHLPP2 (PH domain and leucine rich repeat protein phosphatase 2)
- PIK3CA (phosphatidylinositol-4,5-bisphosphate 3-kinase catalytic subunit alpha)
- PIK3CB (phosphatidylinositol-4,5-bisphosphate 3-kinase catalytic subunit beta)
- PIK3CD (phosphatidylinositol-4,5-bisphosphate 3-kinase catalytic subunit delta)
- PIK3CG (phosphatidylinositol-4,5-bisphosphate 3-kinase catalytic subunit gamma)
- PIK3R1 (phosphoinositide-3-kinase regulatory subunit 1)
- PIK3R2 (phosphoinositide-3-kinase regulatory subunit 2)
- PIK3R3 (phosphoinositide-3-kinase regulatory subunit 3)
- PLEKHF2 (pleckstrin homology and FYVE domain containing 2)
- RHBDL3 (rhomboid like 3)
- SGK3 (serum/glucocorticoid regulated kinase family member 3)
- THEM4 (thioesterase superfamily member 4)
- TRAP1 (TNF receptor associated protein 1)
- TRIB1 (tribbles pseudokinase 1)
- TRIB2 (tribbles pseudokinase 2)
- TRIB3 (tribbles pseudokinase 3)
